Organism: Macaca mulatta
Source: Gene Ontology annotations
Aspect: biological process
Evidence codes: IBA biological aspect of ancestor

Genes annotated directly (3):
- PCLO (piccolo presynaptic cytomatrix protein): involved in, IBA
- BSN (bassoon presynaptic cytomatrix protein): involved in, IBA
- PCDH17 (protocadherin 17): involved in, IBA

GO term: presynaptic active zone assembly
The aggregation, arrangement and bonding together of a set of components to form a presynaptic active zone. The presynaptic active zone is a specialized region of the plasma membrane and cell cortex of a presynaptic neuron; encompasses a region of the plasma membrane where synaptic vesicles dock and fuse, and a specialized cortical cytoskeletal matrix.
Identifier: GO:1904071
Synonyms: pre-synaptic active zone assembly; pre-synaptic active zone formation; presynaptic active zone formation
Parent terms: is a cellular component assembly; is a presynaptic active zone organization; part of presynapse assembly
